GeneRIF Biological Term Annotations
Organism: Homo sapiens
Source: Harmonizome
Statements describing functions of genes distilled from biomedical publications

FGF7, FGFR2, MC1R, PTPN11 (lentigines)
CD44, FUS, PTBP1, SRRM1 (srm160)
CXADR, MIR466 (mir467)
IL2RA, SCARB1 (canaliculus)
MIEN1, PGAP3 (mgc14832)
NFKB1, NOX1 (pear)
ABCG2, CLU (toremifene)
BRCA2, HFE, WFIKKN1 (p02)
CNR2, IL2RA, TNF (echinacea)
CYP39A1, GSTA1, GSTA2, GSTM1, GSTP1 (busulfan)
HLA-DRB1, HLA-DRB3 (drb10801)
HOXA1, MAFB (rhombomere)
PCNT, RNU4ATAC (osteodysplastic)
CALB2, RET, SOX10 (aganglionosis)
HLA-DRB1, MAGEA6 (mage6)
H2AX, SSRP1, SUPT16H (spt16)
ADORA2A, CTNNB1 (showe)
DNMT3A, MIR143 (methyltranferase)
APOE, BDNF (memantine)
HRAS, KRT71, KRT74, LIPH, LPAR6 (woolly)
LRRC32, MIR142 (mir1423)
BIRC5, NFKB1, SH2D1A, TAOK2 (psk)
GNAQ, PRKAR1A (melanocytoma)
CDH2, HTR1B, TRNP1 (tangential)
CYP1B1, FOXC1, FOXE3, NR2E1, PAX6, WT1 (aniridia; OMIM mapping confirmed by DO. [SN]. (Human Disease Ontology, DOID_12271))
MDM2, RPS25, TP53 (s25)
CASP1, NLRP1, NLRP12, PYCARD (pypaf7)
RIPK1, TNFRSF1A, TRADD (p368a)
CCL2, IL19 (pe1)
ADIPOQ, LEP, MIR30A, MIR30B, MIR30C1, S100B (p0024)
